Organism: Homo sapiens
Source: Harmonizome dataset Pathway Commons Protein-Protein Interactions
Set type: interacting protein
Association: protein-protein associations from low-throughput or high-throughput protein-protein interaction data
Measurement: association by data aggregation

Genes (105):
- PCNA (proliferating cell nuclear antigen)
- FUS (FUS DNA/RNA binding protein)
- IGF2R (insulin like growth factor 2 receptor)
- THYN1 (thymocyte nuclear protein 1)
- TOPBP1 (DNA topoisomerase II binding protein 1)
- HDAC1 (histone deacetylase 1)
- TOP2B (DNA topoisomerase II beta)
- DDX39B (DExD-box helicase 39B)
- ARID2 (AT-rich interaction domain 2)
- SPRR1B (small proline rich protein 1B)
- TFCP2 (transcription factor CP2)
- PARP2 (poly(ADP-ribose) polymerase 2)
- CTCF (CCCTC-binding factor)
- SERPINB4 (serpin family B member 4)
- GTF2I (general transcription factor IIi)
- CALML5 (calmodulin like 5)
- ZBTB7A (zinc finger and BTB domain containing 7A)
- INO80E (INO80 complex subunit E)
- XRCC5 (X-ray repair cross complementing 5)
- HPF1 (histone PARylation factor 1)
- SAP130 (Sin3A associated protein 130)
- SERPINB3 (serpin family B member 3)
- SMARCC2 (SWI/SNF related BAF chromatin remodeling complex subunit C2)
- PPP1CC (protein phosphatase 1 catalytic subunit gamma)
- HMGB3 (high mobility group box 3)
- KAT2B (lysine acetyltransferase 2B)
- NFYA (nuclear transcription factor Y subunit alpha)
- DNTTIP1 (deoxynucleotidyltransferase terminal interacting protein 1)
- ZHX3 (zinc fingers and homeoboxes 3)
- RPL3 (ribosomal protein L3)
- MTA3 (metastasis associated 1 family member 3)
- HMGB1 (high mobility group box 1)
- BRCA1 (BRCA1 DNA repair associated)
- NR2F1 (nuclear receptor subfamily 2 group F member 1)
- BTAF1 (B-TFIID TATA-box binding protein associated factor 1)
- POLE2 (DNA polymerase epsilon 2, accessory subunit)
- CABIN1 (calcineurin binding protein 1)
- CTBP1 (C-terminal binding protein 1)
- HSPA4L (heat shock protein family A (Hsp70) member 4 like)
- SIN3B (SIN3 transcription regulator family member B)
- PPRC1 (PPARG related coactivator 1)
- TTF2 (transcription termination factor 2)
- IGHG2 (immunoglobulin heavy constant gamma 2 (G2m marker))
- PKNOX1 (PBX/knotted 1 homeobox 1)
- TERF2 (telomeric repeat binding factor 2)
- EHMT1 (euchromatic histone lysine methyltransferase 1)
- CHRAC1 (chromatin accessibility complex subunit 1)
- UBC (ubiquitin C)
- MIDEAS (mitotic deacetylase associated SANT domain protein)
- FOS (Fos proto-oncogene, AP-1 transcription factor subunit)
- TFAP4 (transcription factor AP-4)
- MAF (MAF bZIP transcription factor)
- ARID1A (AT-rich interaction domain 1A)
- RAN (RAN, member RAS oncogene family)
- UHRF2 (ubiquitin like with PHD and ring finger domains 2)
- PRDM16 (PR/SET domain 16)
- HDAC2 (histone deacetylase 2)
- MDM2 (MDM2 proto-oncogene)
- CLOCK (clock circadian regulator)
- NFIA (nuclear factor I A)
- ZBTB7B (zinc finger and BTB domain containing 7B)
- EHMT2 (euchromatic histone lysine methyltransferase 2)
- ZNF462 (zinc finger protein 462)
- TRPV5 (transient receptor potential cation channel subfamily V member 5)
- APEX1 (apurinic/apyrimidinic endodeoxyribonuclease 1)
- XRCC6 (X-ray repair cross complementing 6)
- PPP6R3 (protein phosphatase 6 regulatory subunit 3)
- TFCP2L1 (transcription factor CP2 like 1)
- HMGB2 (high mobility group box 2)
- NR2F2 (nuclear receptor subfamily 2 group F member 2)
- NFIC (nuclear factor I C)
- ZZZ3 (zinc finger ZZ-type containing 3)
- EP300 (EP300 lysine acetyltransferase)
- MBD2 (methyl-CpG binding domain protein 2)
- NPM1 (nucleophosmin 1)
- TERF2IP (TERF2 interacting protein)
- PTP4A2 (protein tyrosine phosphatase 4A2)
- NAV3 (neuron navigator 3)
- USF1 (upstream transcription factor 1)
- SP1 (Sp1 transcription factor)
- PRKDC (protein kinase, DNA-activated, catalytic subunit)
- PARP1 (poly(ADP-ribose) polymerase 1)
- UBP1 (upstream binding protein 1)
- RELA (RELA proto-oncogene, NF-kB subunit)
- MDC1 (mediator of DNA damage checkpoint 1)
- PPARGC1A (PPARG coactivator 1 alpha)
- NFATC2 (nuclear factor of activated T cells 2)
- WIZ (WIZ zinc finger)
- CKAP5 (cytoskeleton associated protein 5)
- SMARCB1 (SWI/SNF related BAF chromatin remodeling complex subunit B1)
- MTCL3 (MTCL family member 3)
- YEATS2 (YEATS domain containing 2)
- RAD50 (RAD50 double strand break repair protein)
- SMARCE1 (SWI/SNF related BAF chromatin remodeling complex subunit E1)
- BIRC5 (baculoviral IAP repeat containing 5)
- S100A8 (S100 calcium binding protein A8)
- ESRRA (estrogen related receptor alpha)
- ZNF335 (zinc finger protein 335)
- NR2F6 (nuclear receptor subfamily 2 group F member 6)
- HDAC9 (histone deacetylase 9)
- NGEF (neuronal guanine nucleotide exchange factor)
- SP3 (Sp3 transcription factor)
- BRD7 (bromodomain containing 7)
- VRK1 (VRK serine/threonine kinase 1)
- S100A9 (S100 calcium binding protein A9)

Set: USF2
upstream transcription factor 2, c-fos interacting. This gene encodes a member of the basic helix-loop-helix leucine zipper family, and can function as a cellular transcription factor. The encoded protein can activate transcription through pyrimidine-rich initiator (Inr) elements and E-box motifs. Two transcript variants encoding distinct isoforms have been identified for this gene. [provided by RefSeq, Jul 2008] (NCBI Entrez Gene Database, 7392)
Link: http://www.ncbi.nlm.nih.gov/gene/7392
